Organism: Homo sapiens
Source: Enrichr library Azimuth Cell Types 2021
Set type: marker genes of a cell type
Resource: https://azimuth.hubmapconsortium.org/

Genes (17):
BCAS1 BCHE COL20A1 COL9A1 FERMT1 GPR17 GPR37L1 KLRC4-KLRK1 NKAIN4 OLIG1 OLIG2 PDGFRA SMOC1 SNX22 STK32A VCAN ZCCHC24

Set: Oligodendrocyte Precursor Cell CL0002453
